GTEx eQTL 2025
Organism: Homo sapiens
Source: Harmonizome
Significance values for all gene-SNP pairs testing likelihood that SNP affects gene expression

chr3_79012070_T_G_b38: ROBO1
  SNP on Chromosome 3 (Genotype Tissue Expression, rs6790493)
chr1_169862549_CTCTT_C_b38: FIRRM
  SNP on Chromosome 1 (Genotype Tissue Expression, rs3062287)
chr14_77421338_C_T_b38: NOXRED1
  SNP on Chromosome 14 (Genotype Tissue Expression, rs176781)
chr6_32655653_G_A_b38: HLA-DQB2
  SNP on Chromosome 6 (Genotype Tissue Expression, rs9273339)
chr4_146175061_C_G_b38: REELD1
  SNP on Chromosome 4 (Genotype Tissue Expression, rs3756083)
chr1_181425792_T_C_b38: CACNA1E
  SNP on Chromosome 1 (Genotype Tissue Expression, rs11802078)
chr9_106880415_A_G_b38: ZNF462
  SNP on Chromosome 9 (Genotype Tissue Expression, rs954585)
chr21_46299019_T_C_b38: YBEY
  SNP on Chromosome 21 (Genotype Tissue Expression, rs914249)
chr14_57271671_A_AT_b38: AP5M1
  SNP on Chromosome 14 (Genotype Tissue Expression, rs138373602)
chr6_170603543_T_G_b38: PDCD2
  SNP on Chromosome 6 (Genotype Tissue Expression, rs190355648)
chr21_39398686_T_C_b38: GET1
  SNP on Chromosome 21 (Genotype Tissue Expression, rs4818035)
chr1_227735217_A_C_b38: SNAP47
  SNP on Chromosome 1 (Genotype Tissue Expression, rs2295994)
chr12_11126539_C_G_b38: TAS2R43
  SNP on Chromosome 12 (Genotype Tissue Expression, rs2600366)
chr3_150990035_C_A_b38: MED12L
  SNP on Chromosome 3 (Genotype Tissue Expression, rs7652387)
chr16_4499617_G_A_b38: CDIP1
  SNP on Chromosome 16 (Genotype Tissue Expression, rs11076835)
chr1_156177535_T_C_b38: SEMA4A
  SNP on Chromosome 1 (Genotype Tissue Expression, rs7695)
chr21_44851537_C_T_b38: PTTG1IP
  SNP on Chromosome 21 (Genotype Tissue Expression, rs235314)
chr14_92114796_TCAGCC_T_b38: NDUFB1
  SNP on Chromosome 14 (Genotype Tissue Expression, rs200367735)
chr16_77213056_G_C_b38: SYCE1L
  SNP on Chromosome 16 (Genotype Tissue Expression, rs2278047)
chr17_82717229_G_C_b38: FN3KRP
  SNP on Chromosome 17 (Genotype Tissue Expression, rs2280251)
chr17_78991681_T_C_b38: CANT1
  SNP on Chromosome 17 (Genotype Tissue Expression, rs3744168)
chr14_77382149_G_A_b38: TMED8
  SNP on Chromosome 14 (Genotype Tissue Expression, rs71413461)
chr6_116251808_C_G_b38: TSPYL4
  SNP on Chromosome 6 (Genotype Tissue Expression, rs1931895)
chr7_130369512_G_T_b38: CPA5, MEST
  SNP on Chromosome 7 (Genotype Tissue Expression, rs17164872)
chr2_241725905_A_G_b38: ING5
  SNP on Chromosome 2 (Genotype Tissue Expression, rs1133811)
chr1_117331746_C_T_b38: MAN1A2
  SNP on Chromosome 1 (Genotype Tissue Expression, rs1616992)
chrX_153974136_G_T_b38: TMEM187
  SNP on Chromosome X (Genotype Tissue Expression, rs2266887)
chr3_196007561_G_A_b38: MUC4
  SNP on Chromosome 3 (Genotype Tissue Expression, rs9867049)
chr17_46274765_G_T_b38: LRRC37A3, KANSL1
  SNP on Chromosome 17 (Genotype Tissue Expression, rs2668622)
chr11_117198345_A_G_b38: TAGLN
  SNP on Chromosome 11 (Genotype Tissue Expression, rs585849)
